Mullerian aplasia
Homo sapiens, Enrichr library Rare Diseases AutoRIF Gene Lists

Set type: genes associated with a disease
Resource: https://amp.pharm.mssm.edu/geneshot/

Genes (72):
- PDE11A (phosphodiesterase 11A)
- WNT9B (Wnt family member 9B)
- MMP14 (matrix metallopeptidase 14)
- IGFBP1 (insulin like growth factor binding protein 1)
- GSC (goosecoid homeobox)
- PTS (6-pyruvoyltetrahydropterin synthase)
- WNT7A (Wnt family member 7A)
- LAMC1 (laminin subunit gamma 1)
- HOXA10 (homeobox A10)
- PIGW (phosphatidylinositol glycan anchor biosynthesis class W)
- CFTR (CF transmembrane conductance regulator)
- POLE (DNA polymerase epsilon, catalytic subunit)
- TBX5 (T-box transcription factor 5)
- FMR1 (fragile X messenger ribonucleoprotein 1)
- HOXA13 (homeobox A13)
- NPAT (nuclear protein, coactivator of histone transcription)
- GPI (glucose-6-phosphate isomerase)
- DLL1 (delta like canonical Notch ligand 1)
- HNRNPCL1 (heterogeneous nuclear ribonucleoprotein C like 1)
- CCR4 (C-C motif chemokine receptor 4)
- TBX3 (T-box transcription factor 3)
- MKKS (MKKS centrosomal shuttling protein)
- BCR (BCR activator of RhoGEF and GTPase)
- BBS1 (Bardet-Biedl syndrome 1)
- HOXC8 (homeobox C8)
- BBS4 (Bardet-Biedl syndrome 4)
- LHX1 (LIM homeobox 1)
- DLG1 (discs large MAGUK scaffold protein 1)
- TRIM71 (tripartite motif containing 71)
- PROP1 (PROP paired-like homeobox 1)
- ITIH5 (inter-alpha-trypsin inhibitor heavy chain 5)
- VIP (vasoactive intestinal peptide)
- TBX6 (T-box transcription factor 6)
- CHD7 (chromodomain helicase DNA binding protein 7)
- HSD3B2 (hydroxy-delta-5-steroid dehydrogenase, 3 beta- and steroid delta-isomerase 2)
- ESR1 (estrogen receptor 1)
- CYP17A1 (cytochrome P450 family 17 subfamily A member 1)
- KLHL4 (kelch like family member 4)
- HOXB2 (homeobox B2)
- HNF1B (HNF1 homeobox B)
- KIT (KIT proto-oncogene, receptor tyrosine kinase)
- SHOX (SHOX homeobox)
- ITIH1 (inter-alpha-trypsin inhibitor heavy chain 1)
- SRD5A2 (steroid 5 alpha-reductase 2)
- COL3A1 (collagen type III alpha 1 chain)
- HOXA11 (homeobox A11)
- OXTR (oxytocin receptor)
- CYP11A1 (cytochrome P450 family 11 subfamily A member 1)
- TSPY1 (testis specific protein Y-linked 1)
- FSHR (follicle stimulating hormone receptor)
- AMH (anti-Mullerian hormone)
- NR5A1 (nuclear receptor subfamily 5 group A member 1)
- EMX2 (empty spiracles homeobox 2)
- CTNNB1 (catenin beta 1)
- ZNF816 (zinc finger protein 816)
- TP63 (tumor protein p63)
- RBM8A (RNA binding motif protein 8A)
- HOXB5 (homeobox B5)
- MIF (macrophage migration inhibitory factor)
- NUCLEOLIN (nucleolin multifunctional protein)
- SRI (sorcin)
- DLK1 (delta like non-canonical Notch ligand 1)
- JAG1 (jagged canonical Notch ligand 1)
- GALT (galactose-1-phosphate uridylyltransferase)
- ITCH (itchy E3 ubiquitin protein ligase)
- BBS7 (Bardet-Biedl syndrome 7)
- LRP10 (LDL receptor related protein 10)
- MUC1 (mucin 1, cell surface associated)
- FGFR1 (fibroblast growth factor receptor 1)
- BBS2 (Bardet-Biedl syndrome 2)
- PBX1 (PBX homeobox 1)
- WNT4 (Wnt family member 4)
